Disease: Thyroglossal Cyst
Species: Rattus norvegicus
Database: Rat Genome Database disease ontology annotations
Description: A cyst in the neck caused by persistence of portions of, or by lack of closure of, the primitive thyroglossal duct. (Dorland, 27th ed)
Identifier: DOID:9007559
Synonyms: Thyroglossal Cysts; Thyroglossal Duct Cyst; Thyroglossal Duct Cysts; Thyrolingual Cyst; Thyrolingual Cysts
Parent terms: is a Cysts
Evidence codes: ISO sequence orthology

Genes annotated directly (3):
- Polr3b (RNA polymerase III subunit B): ISO from ClinVar PMID:22036172
- Ptpn11 (protein tyrosine phosphatase, non-receptor type 11): ISO from ClinVar PMID:11992261
- Slc2a10 (solute carrier family 2 member 10): ISO from ClinVar PMID:17935213

Genes annotated directly: ISO from ClinVar (4):
- Cux1 (cut-like homeobox 1)
- Cic (capicua transcriptional repressor)
- Crebbp (CREB binding lysine acetyltransferase)
- Puf60 (poly-U binding splicing factor 60)
